GO term: maintenance of gastrointestinal epithelium
Species: Homo sapiens
Database: Gene Ontology annotations
Description: Protection of epithelial surfaces of the gastrointestinal tract from proteolytic and caustic digestive agents.
Identifier: GO:0030277
Parent terms: is a epithelial structure maintenance; is a digestive system process
Child terms with annotated genes: intestinal epithelial structure maintenance (7)
Aspect: biological process
Evidence codes: IBA biological aspect of ancestor; IDA direct assay; IEA electronic annotation; IMP mutant phenotype; ISS sequence or structural similarity; NAS non-traceable author statement

Genes annotated directly (16):
- NOD2 (nucleotide binding oligomerization domain containing 2): involved in, IMP PMID:17058067
- HTR4 (5-hydroxytryptamine receptor 4): involved in, IEA; ISS PMID:35337837
- CRACD (capping protein inhibiting regulator of actin dynamics): involved in, ISS; IBA
- STRAP (serine/threonine kinase receptor associated protein): involved in, IMP PMID:17929853
- TLR9 (toll like receptor 9): involved in, ISS; IEA
- MUC6 (mucin 6, oligomeric mucus/gel-forming (gene/pseudogene)): involved in, NAS PMID:7680650
- TFF3 (trefoil factor 3): involved in, IBA
- MUC13 (mucin 13, cell surface associated): involved in, IMP PMID:17058067
- TFF1 (trefoil factor 1): involved in, IBA; IEA
- SERPINA3 (serpin family A member 3): involved in, NAS PMID:8647626
- TFF2 (trefoil factor 2): involved in, IBA
- MUC2 (mucin 2, oligomeric mucus/gel-forming): involved in, IMP PMID:17058067; ISS
- RBP4 (retinol binding protein 4): involved in, IDA PMID:10944490
- MUC4 (mucin 4, cell surface associated): involved in, IMP PMID:17058067; IBA
- VSIG1 (V-set and immunoglobulin domain containing 1): involved in, IEA; IBA
- PBLD (phenazine biosynthesis like protein domain containing): involved in, IMP PMID:17929853

Further genes annotated to more specific terms (7):
SOX9, TLR4, IL10RA, IL17A, NR1I2, HSPB1, INAVA
